Organism: Schizosaccharomyces pombe
Source: PomBase single-locus phenotype annotations

Genes whose perturbation gives this phenotype (3):
- nup85 (nucleoporin Nup85): ptr5-1 (amino_acid_mutation, microscopy) PMID:22240020
- prp1 (U4/U6-U5 snRNP complex subunit Prp1): prp1-1 (amino_acid_mutation, Not assayed or wild type, microscopy) PMID:9286671; prp1-4 (amino_acid_mutation, Not assayed or wild type, microscopy) PMID:9286671
- rae1 (nucleoporin Rae1): rae1-167 (unknown, Not assayed or wild type, transcript expression level) PMID:28545058; rae1-1 (amino_acid_mutation, Not assayed or wild type, Substance quantification) PMID:7706287

Further genes annotated to more specific terms (17):
rsm1, rmn1, pim1, nup97, ptr1, dss1, rrp6, dhp1, nuc1, kap113, nup211, uba1, elf1, mep33, uap56, cut1, gle1

Phenotype: increased nuclear RNA level during vegetative growth
A cell phenotype observed in the vegetative growth phase of the life cycle in which the amount of RNA measured in the cell nucleus is higher than normal. Total RNA or a specific RNA, such as the mRNA transcribed from a gene of interest, may be affected.
Identifier: FYPO:0000911
Synonyms: increased nuclear transcript level during vegetative growth; increased RNA level in nucleus during vegetative growth
Parent terms: is a increased RNA level during vegetative growth; is a abnormal subcellular component during vegetative growth; is a abnormal nucleus
Child terms with annotated genes: increased nuclear polyadenylated mRNA level during vegetative growth (18)
